regulation of long-term synaptic depression
Bos taurus, Gene Ontology annotations

Any process that modulates the frequency, rate or extent of long term synaptic depression.

Identifier: GO:1900452
Synonyms: regulation of long term synaptic depression
Parent terms: is a regulation of synaptic plasticity
Regulates: regulates long-term synaptic depression
Child terms with annotated genes: negative regulation of long-term synaptic depression (1); positive regulation of long-term synaptic depression (3)
Aspect: biological process
Evidence codes: ISS sequence or structural similarity

Genes annotated directly (1):
- LRRC7 (leucine rich repeat containing 7): involved in, ISS

Further genes annotated to more specific terms (4):
- KCNB1 (potassium voltage-gated channel subfamily B member 1)
- AGER (advanced glycosylation end-product specific receptor)
- GRID2 (glutamate ionotropic receptor delta type subunit 2)
- CBLN1 (cerebellin 1 precursor)
